Organism: Homo sapiens
Source: Harmonizome dataset COSMIC Cell Line Gene Mutation Profiles
Set type: cell line
Association: gene-cell line associations by mutation of gene in cell line
Measurement: gene mutation by data aggregation

Genes (904):
AARSD1, ABCA12, ABCA5, ABCA6, ABCB11, ABCB6, ABCC1, ABCC11, ABCC2, ABHD5, ACACB, ACAD11, ACAP2, ACLY, ACSM4, ADAM29, ADAMTS12, ADAMTS18, ADAMTS19, ADAR, AFAP1, AFP, AGBL2, AHNAK2, AKAP5,
ALG12, ALG1L1P, ALPK1, ALPP, AMDHD1, AMN, AMOTL1, AMOTL2, AMPD1, ANAPC5, ANGPT2, ANKEF1, ANKIB1, ANKRD10, ANKZF1, ANO3, ANO4, ANP32A, ANXA6, AP1M1, AP3B1, APC, AQR, ARAF, ARHGAP40,
ARHGAP42, ARHGAP44, ARHGEF1, ARHGEF19, ARHGEF38, ARHGEF40, ARL4A, ARRDC5, ASCC3, ASXL2, ATAD2, ATG14, ATG9A, ATP13A1, ATP1B4, ATP6V0A1, ATP6V1E1, ATP8A1, ATP9B, ATXN1, ATXN3, AXIN1, B3GNT5, B4GALT3, BANK1,
BBS9, BCDIN3D, BCL2L12, BCL2L14, BEND2, BFAR, BMP1, BPTF, BRAP, BRD10, BRD4, BRD8, BRINP3, BRPF1, BRSK2, BSN, BTG3, BTN3A1, BUB1, C1QTNF1, C1QTNF12, C1QTNF3, C3, CA10, CABIN1,
CABP4, CABS1, CACNA1A, CAPN9, CARMIL2, CASS4, CATSPERG, CAVIN2, CC2D1B, CCDC144A, CCDC144BP, CCDC159, CCDC42, CCDC43, CCDC51, CCDC61, CCDC77, CCNYL2, CD22, CD300LF, CD99L2, CDC42BPA, CDC5L, CDC6, CDON,
CEACAM1, CECR2, CEMIP2, CEP170, CEP170B, CFAP43, CFAP53, CFHR2, CFHR3, CHAF1B, CHD1L, CHD3, CHPT1, CHRM1, CHRNA9, CHRNB2, CHST4, CHST5, CHUK, CLEC1B, CLK3, CLTCL1, CLUH, CMKLR1, CMYA5,
CNOT12, CNOT3, CNTN6, COG2, COG8, COL4A4, COMMD7, COQ8B, CPA1, CPN1, CPT2, CR1L, CRB2, CREB3L4, CREBBP, CRYBG3, CSDE1, CSK, CSKMT, CSMD3, CSRP3, CTNNAL1, CTNND2, CYP1A2, CYP2J2,
CYP3A7, CYP4B1, DCHS2, DDB1, DDX19B, DDX60, DEAF1, DENND6B, DES, DET1, DGKE, DHX34, DHX35, DIABLO, DIP2A, DIP2C, DISP1, DISP3, DLG2, DLGAP2, DLX5, DMBT1, DMD, DMXL2, DNAAF3,
DNAH10, DNAH14, DNAH17, DNAH2, DNAH3, DNAH9, DOCK6, DPP3, DRAM2, DST, DUXA, DVL1, DYNC1I1, DYNC1LI2, DYRK1B, EARS2, EFCAB6, EIF1AD, ELAVL1, ELK3, EML4, ENPP2, ENPP6, ENTPD7, EPB41L3,
EPB41L4B, EPHB2, EPHB3, EPPK1, EPS15L1, EPS8L1, ERAL1, ERBB3, ERICH1, ESR2, ETAA1, ETFDH, ETV3, EXOC6B, EXOSC2, EYS, EZR, FAF1, FAM149A, FAM171A1, FAM47C, FAM78A, FANCB, FASTKD5, FAT2,
FAT3, FBH1, FBL, FBRS, FBXO34, FCRLB, FER1L6, FERMT2, FGFR1, FGFR2, FGFRL1, FGL2, FHIP1B, FLG, FLJ45831, FMN2, FMR1, FOXO3, FRAS1, FREM2, FRS3, FRY, FYB1, GADD45G, GAK,
GAL3ST1, GALNT10, GALNT16, GALNT3, GANAB, GCM2, GDF10, GDF2, GEMIN5, GGNBP2, GIGYF1, GNB1L, GNE, GON4L, GOPC, GPD1L, GPI, GPR149, GPR156, GPR158, GPR183, GPR63, GPR68, GPRC6A, GPRIN3,
GRAMD2A, GRB2, GRID1, GRK1, GRM6, GSAP, GSTO2, GTF2A1, GTF3C4, GUCY1A2, H1-4, H2BC18, H2BC21, H4C6, HAAO, HAVCR2, HBS1L, HCLS1, HEATR4, HEATR5B, HEG1, HELZ2, HEPHL1, HERC1, HEXD,
HFM1, HK2, HMCN1, HNF1A, HNRNPDL, HORMAD1, HOXC8, HSD17B6, HSPA12A, HSPA1B, HSPA8, HTN1, HTR1A, HUWE1, HYDIN, ICA1, ICAM3, IFI35, IFNA2, IFNG, IFT56, IFT81, IGFALS, IGFN1, IGSF22,
IL1RAPL1, IL22RA2, ILF2, INPP5J, INSRR, INTS1, INTS3, IPO7, IRX5, ITGA5, ITGB4, ITPR1, IZUMO4, JDP2, KANK2, KANK3, KANK4, KARS1, KAT2B, KCNJ5, KCNT1, KCTD10, KCTD12, KCTD8, KERA,
KIAA0232, KIDINS220, KIF15, KIF1B, KIF1C, KIF21B, KIF25, KIF4B, KIF9, KIR3DL1, KLHDC7A, KLK11, KLK13, KMT2A, KMT2E, KRT16, KRT79, KRTAP27-1, KRTAP5-2, KSR2, LAMA1, LAMA5, LBP, LCMT2, LDB3,
LDHAL6A, LECT2, LETM1, LFNG, LIFR, LILRA2, LMOD3, LRFN2, LRIT2, LRP2, LRR1, LRRC41, LRRC53, LRTM2, LY75, LYSMD4, LZTR1, MADD, MAEL, MAGEC1, MAGI1, MAK, MAN2A2, MAP3K6, MAPK4,
MAPK6, MARCKSL1, MARS1, MAST1, MAST4, MB21D2, MBD5, MBTD1, MC2R, MCM6, MCOLN1, MCOLN2, MCU, MDS2, MED1, MEF2C, METTL22, MICAL1, MIPOL1, MKI67, MMRN1, MMRN2, MORC1, MPHOSPH8, MPO,
MPV17, MRAS, MRO, MRPL23, MST1, MTAP, MTHFD1L, MTHFR, MTMR14, MTMR4, MTMR6, MTNR1B, MTSS1, MUC12, MUC16, MUC2, MUC3A, MUC3B, MUC4, MYADM, MYBBP1A, MYH15, MYLK, MYLK2, MYO5A,
MYO5C, NAA15, NADSYN1, NAGA, NAP1L2, NAV2, NBPF10, NCAPH, NCK1, NCKAP5, NCOR1, NCOR2, NDC80, NECAB2, NEK3, NEK4, NES, NET1, NF1, NFAT5, NFKB1, NGDN, NHERF4, NHLRC2, NHSL1,
NID1, NID2, NINL, NKX2-3, NLGN3, NME8, NMI, NOP2, NOS1, NOSIP, NOTCH3, NPAS2, NPC1, NPEPPS, NPY4R, NRP1, NRXN1, NSMAF, NSUN3, NT5DC1, NUSAP1, OBSCN, OCIAD1, OGA, OLAH,
OPTN, OR14A16, OR14J1, OR1F1, OR1J4, OR2A12, OR2G6, OR4F6, OR51E1, OR56A1, OR5B21, OR6C65, OR6N1, OR7G2, OR8J1, OSR2, OTOA, OTOL1, OXR1, PAAF1, PALD1, PAOX, PAPLN, PAPPA, PAPSS1,
PARP1, PARP4, PARPBP, PATJ, PCDH15, PCDHB13, PCDHB2, PCDHGB6, PCSK7, PDE12, PDE4A, PDE4DIP, PELP1, PEX1, PEX10, PHF20L1, PHRF1, PIEZO2, PIK3C2B, PIK3R1, PIK3R2, PKD2L1, PKHD1L1, PKP2, PLA2G15,
PLA2G7, PLB1, PLD3, PLEC, PLK3, PLK4, PLSCR2, PLXNA2, PNLDC1, POLQ, POLR1B, POLR1F, POLR2H, POLRMT, POM121, PON3, POPDC3, PPCS, PPFIA4, PPM1D, PPP2R3C, PPP2R5E, PPP4R1, PRAG1, PRAMEF12,
PRAMEF2, PRDM13, PRKAA2, PRKG2, PRM1, PROC, PRPF3, PRR18, PRR19, PRSS48, PRTG, PSAT1, PSD4, PSMB10, PSMD5, PSMD9, PSTPIP1, PTGDR, PTGES3L, PTGES3L-AARSD1, PTPN12, PTPN3, PTPRM, PUM2, PURB,
PXYLP1, PYGB, QTGAL, RAC2, RAD17, RAD50, RAD9B, RALGAPA1, RALGAPA2, RASGRP4, RASIP1, RBM15, RBM26, RBMS2, REC8, RECQL4, RELN, RETSAT, REV3L, RFC1, RFC2, RFTN2, RGL1, RGS3, RGS7,
RHBDD3, RHOBTB1, RHPN2, RIC3, RIN2, RNF145, RNF2, RNF216, RNF220, RP1L1, RPN2, RPRD2, RSKR, RSL1D1, RSPO4, RTKN, RTN4IP1, RUFY1, RUFY4, RUNX1, S100A7, S1PR4, SACK1A, SAMD3, SAMHD1,
SCAF1, SCN7A, SDCBP2, SDK2, SEC14L2, SEC14L3, SEC14L5, SEC16A, SEC23IP, SEC63, SELENBP1, SEMA6C, SEMG1, SEPTIN11, SEPTIN9, SERPINB13, SERPINE2, SERPINF2, SETDB1, SEZ6, SH3BP4, SH3GL1, SH3TC2, SHCBP1L, SHROOM4,
SIRT5, SKOR1, SLC12A3, SLC12A5, SLC13A1, SLC16A10, SLC17A4, SLC1A5, SLC22A25, SLC27A3, SLC28A3, SLC29A2, SLC31A1, SLC33A2, SLC44A5, SLC45A1, SLC4A5, SLC66A1, SLC6A4, SLC7A8, SLC9C1, SLCO1A2, SLCO1B3, SMAD4, SMCHD1,
SMTNL2, SMURF2, SNED1, SNF8, SNRK, SNRNP200, SNX25, SNX27, SOX21, SPAST, SPATA20, SPCS3, SPEN, SPG7, SPINT2, SPNS3, SPO11, SPTAN1, SPTBN1, SPTLC2, SRCAP, SRF, SRGAP3, SRRM4, SRRT,
SSR4, SSX6P, ST18, ST6GALNAC2, STAU2, SUPT3H, SUPT6H, SVIL, SYCP2, SYNE1, SYNE2, SYT15, TACR3, TANC1, TAPBPL, TARBP2, TAS2R16, TASOR, TBC1D4, TBC1D7, TBC1D8B, TBKBP1, TBX5, TCHHL1, TDP1,
TDRD6, TEKT5, TEX14, TEX38, TFB1M, TG, TGIF1, TIA1, TIAM1, TLE1, TMC4, TMEFF2, TMEM131L, TMEM132A, TMEM132B, TMEM132C, TMEM231, TMEM63C, TMPRSS11D, TMPRSS3, TMX1, TNC, TNFRSF10B, TNFRSF10D, TNFRSF19,
TNNI1, TOGARAM1, TOP3B, TP53, TPPP3, TRAF3, TRAPPC12, TRDN, TREML2, TRIB3, TRIM16, TRIM17, TRIM41, TRIP12, TRIP4, TRPA1, TRPM2, TRPM4, TRPM6, TRUB1, TSKS, TTC28, TTC39A, TTC6, TTLL3,
TTLL4, TTN, TULP1, TUT1, TXLNB, UBALD1, UBR2, UGT2A1, UHRF1, UNC93A, USP26, USP31, USP37, USP40, USP42, USP9X, VARS1, VCAN, VN1R4, VPS13D, VPS16, VPS41, VRK2, VWC2L, VWCE,
VWDE, VWF, WASHC5, WDFY4, WDR19, WDR62, WDR88, WHR1, XAF1, XRRA1, YARS1, YWHAE, ZC3H15, ZEB2, ZFAND4, ZFHX2, ZFX, ZKSCAN5, ZMIZ1, ZMYM1, ZMYM4, ZNF175, ZNF19, ZNF205, ZNF225,
ZNF234, ZNF28, ZNF280D, ZNF292, ZNF300, ZNF304, ZNF324B, ZNF398, ZNF420, ZNF43, ZNF462, ZNF490, ZNF518A, ZNF518B, ZNF528, ZNF560, ZNF613, ZNF616, ZNF638, ZNF69, ZNF70, ZNF768, ZNF79, ZNF792, ZNF808,
ZNF862, ZSCAN32, ZSWIM4, ZZEF1

Set: DJM-1
A immortal human zone of skin-derived cell line cell that has the characteristics: Malignant trichilemmal cyst cells. Strongly laminin positive on cell surface. Serum-free culturable. (Cell Line Ontology, CLO_0050680)
